microRNA set: GO0044130 negative regulation of growth of symbiont in host
Species: Homo sapiens
Database: miEAA, miRWalk GO mature

microRNAs (19):
hsa-miR-105-5p, hsa-miR-106a-5p, hsa-miR-106b-5p, hsa-miR-124-3p, hsa-miR-145-5p, hsa-miR-146a-5p, hsa-miR-155-5p, hsa-miR-15a-5p, hsa-miR-15b-5p, hsa-miR-16-5p, hsa-miR-186-5p, hsa-miR-19a-3p, hsa-miR-19b-3p, hsa-miR-203a-3p, hsa-miR-22-3p, hsa-miR-26b-5p, hsa-miR-29b-3p, hsa-miR-335-5p, hsa-miR-409-3p
